Disease: Schwartz-Jampel syndrome 1
Species: Rattus norvegicus
Database: Alliance of Genome Resources disease annotations
Description: A syndrome characterized by neuromyotonia and chondrodysplasia that has material basis in hypomorphic mutations in the HSPG2 gene on chromosome 1p36.
Identifier: DOID:0090005
Synonyms: Aberfeld syndrome; Burton skeletal dysplasia; Burton syndrome; Catel-Hempel syndrome; Catel-Hempel type dysostosis enchondralis metaepiphysaria; Kniest-like dysplasia with pursed lips and ectopia lentis
Parent terms: is a autosomal recessive disease; is a syndrome; is a osteochondrodysplasia; is a Ectopia Lentis; is a Microstomia
Evidence codes: IEA electronic annotation

Associated genes (1):
- Hspg2 (heparan sulfate proteoglycan 2): implicated via orthology, IEA based on HSPG2 (Hsa), Hspg2 (Mmu)
